Organism: Arabidopsis thaliana
Source: AGRIS AtRegNet (part 3 of 3)

DAP-seq targets, PMID 27203113, continued:
ZIFL1, AT1G47765, CYCA2;1, AT5G49680, AT4G22630, AT5G47970, AT1G25390, VAG2, AT1G44010, AT2G03920, AT2G16990, AT5G54145, WRKY15, MYB21, AT1G27120, AT4G32290, CYP86A1, AT5G34852, PFA-DSP2, AT2G42100, AT2G14990, EXP3, AT3G07195, AT1G71850, AT3G23350,
IDL2, AT5G59450, IDD5, CNGC18, AT3G19055, HCF152, DES-1-LIKE, AT3G11405, NDT2, LBD15, LOX1, AT2G13706, AT1G54070, AT3G51580, GlcNAc1pUT2, RD21B, MIR862, NUDT17, LCR69, AT5G44562, AT1G47405, XTH29, AT1G61650, AT1G54440, MPK6,
AT3G44870, PP2C74, AT3G10460, NRPA2, AT4G39840, EM1, AT1G17080, AT1G14630, AT3G27250, RL4, MIND, AT4G33850, TCP2, AT1G77655, AT4G08360, AT3G09050, AT1G10150, AT2G15770, JAZ12, AT1G36200, AT3G46260, AT4G12670, AT1G76170, PME1, HB21,
AT3G45190, GA3OX1, AT2G21520, CZF1, TRM25, AT5G46874, GUT15, AT1G14345, AT5G21950, AT5G12270, HA1, FT1, LYK2, AT5G11780, AT5G64540, SHH1, AT3G60760, ACR4, PBD1, AT5G51950, AT1G29660, AT2G17630, AT2G04115, AT3G54040, GF14 PHI,
NAC074, GSA1, AT2G35220, AUR2, AT2G28680, CIPK25, AT2G47830, AT1G58060, PIN6, AT2G18400, IDD4, AT5G46295, AT3G14025, RABA5E, AREB3, SS2, CW9, AT1G61060, AT5G66650, AT2G31520, bZIP6, AT1G02074, AT2G22821, AT4G14190, DEL1,
AT2G01330, AT3G61198, EPS1, OCT2, EXPA21, AT3G29070, MIR172b, AT4G09090, AT2G47440, ASP5, GSTU27, LAZ5, FOA1, AGL81, MYB26, NAS4, AtIPCS1, LCR49, AT4G27870, ABCG22, SGR5, AT2G29670, AT2G43460, EMB1968, AT3G55350,
AT1G55340, AT1G70390, TT16, AT5G52670, AT1G74730, UBC36, AT3G17520, FT, RIBA2, AT5G26630, AT1G47940, AT2G38990, SCN1, WRKY33, NPQ4, AT3G51120, AT5G08230, AT1G55240, NERD, AT1G34020, AT4G22060, TT2, AT5G54100, AT1G10820, AT2G47500,
AT2G34540, PLL1, AT1G49640, ATPQ, AT4G34035, AT1G14340, AT1G68270, AT3G63240, AT1G64590, AT5G42785, AT1G68570, G6PD5, UGT84B2, UMAMIT31, BAP2, GAPC2, AT5G04250, PBS1, AT3G42090, AT1G71680, AT3G16530, AT4G19140, MLO12, PDIL1-3, AT1G48090,
AT3G29633, ERD6, AT3G61410, AT5G48710, AT5G66817, MSH4, AT3G03350, AT4G15520, C2, IGMT1, CPK4, AT3G61840, AT5G66720, AT3G15640, AT5G54569, AT1G57730, AGL75, HB32, AT3G25400, AT1G32090, AT3G06920, CSI1, TBL8, AT1G73320, AT5G02910,
AT3G09100, CAX3, NPQ1, AT5G49560, AT4G16430, AT2G26720, AT4G25250, SEC10, AT2G29030, PGP1, MEE39, AT5G19850, AT1G12990, AT3G09160, AT1G67455, NBP35, AT4G33700, AT4G22050, AT4G30662, MBD13, AT1G44080, SNRK2.2, AT2G26860, AT2G27770, RMI1,
AT5G22390, AT2G39000, AT1G73810, AT1G18735, XTH11, AT4G22666, IRT2, AT5G02580, AT3G24110, AT2G31271, SIP1, AT1G67760, HAT3.1, AT3G61560, AT1G75960, AT4G18690, AT3G19200, AT2G30660, AT5G23710, AT1G45234, AT2G25520, MIR394b, AT1G05320, AT1G15290, AT3G46666,
AT3G20978, IVD, AT3G48185, AT1G22040, AT4G29735, AT5G08430, AT4G12900, AT3G08890, PRP1, AT2G45810, AT4G25890, SULTR1;2, CESA6, WAKL5, AT2G40820, ABCB1, AT5G37470, AT4G39170, AT2G24693, Iqd4, DPA4, AT3G55550, AT1G17744, ACS2, AT1G69710,
AT1G63750, MAPKKK20, RAB1A, AVP1, RALFL26, AT4G19760, AT3G58130, AT3G16900, ABCB3, TBL33, AT3G15470, LCR86, AGL14, AT2G31390, AT1G71940, RRP41L, AT3G50050, AT2G46940, NSP1, AT3G33055, AT5G28710, AT1G56220, WRKY54, AT1G32700, AT3G62140,
AT5G61880, AT5G44255, AT4G27852, MIR319b, AT1G30760, AT1G31310, AT3G49840, RTFL9, AT4G14160, AT4G05632, AT4G28030, UBC19, AT5G38270, AT4G40030, AT5G58150, AT1G01130, PHB3, AT5G49320, WRKY31, AT1G08870, AT3G52790, AT4G01910, AT3G12350, AT2G23700, AT1G73580,
AT1G23200, NQR, AT1G31319, AT5G44500, AT5G28260, AT2G15340, CYP712A1, AT3G42150, LEP, LPPepsilon2, AT5G14035, AT3G04480, AT1G80540, ATFP8, SULTR3;1, MYB85, PGM3, AT4G33480, AT4G00232, AT1G71840, AT1G24530, AT3G22415, AT1G14210, AT1G11850, scpl48,
AT5G20950, AT5G28927, ArRABA1h, CCX4, UMAMIT33, HIPL2, AO, NUC, AT3G61500, AT2G16360, AT1G21580, AT5G65925, AT5G64420, AT2G40050, AT5G42203, AT3G62820, UMAMIT22, AT3G29771, ARL2, AT1G04420, AT5G52050, AT5G19580, AT5G35914, AT3G06125, AT1G51175,
AT1G14450, HB-1, AT4G07945, IQD26, AT3G58760, AT5G52065, BEL1, AT1G70000, CYCD5;1, EXO70H7, UMAMIT36, SBT4.12, DEAR3, AT4G38100, FAS1, OPT4, OPR3, AT4G11540, AT5G43740, CTEXP, AT5G47530, AT5G65660, AT5G54200, AUF1, AT1G06240,
AT5G51520, AT1G78895, CER10, AT4G16146, AT4G05160, AT2G41200, DML3, AT4G33390, Nek7, AT5G20030, AT2G37370, NIP1, AT2G17680, AT5G51420, BGAL1, AT4G18300, AT3G50640, AT1G75180, AT3G12930, GSTF4, CYCA3;3, VTC5, BOP1, AT2G03700, CSLC6,
AT5G66710, TPR7, AT3G19370, AT5G17740, WRKY27, UBC9, UGT72E3, PUB29, AT2G10450, PLL5, AT5G53420, AT5G02000, AT4G18255, OPT7, SnRK1.3, CLV1, LBD1, sks11, AT3G45460, AT5G53500, AT3G43670, AT5G26200, AT5G61240, AT1G12120, AT3G56290,
PSK6, HPT1, REF6, GSTU21, TSA1, AT5G61450, AT1G30690, CUC3, AT4G39830, AT5G05370, AT4G22740, AT3G60318, AT1G27210, AT4G39675, AT1G04430, AT5G18065, AT4G11177, AT5G50130, AT4G18395, BLH4, AT2G21640, AT1G10110, AT1G55525, AT3G20920, AT1G07300,
AT3G26990, HMA2, AT1G66110, RAD51B, AT3G21985, CYP94C1, DRM1, CYP81D7, MS2, ASD2, AT3G18779, AT1G36185, AT5G44360, AT5G10504, TRN2, UBC14, AT5G16130, bHLH34, AT2G24860, AT1G67785, AT3G23760, IBM1, AT1G32680, AT2G22760, AT1G30280,
AT5G05210, AT3G06870, AT4G21215, AT5G41310, AT3G22270, PIP1A, AT5G42350, BRCA2(IV), MIR167c, AT5G37940, CYP94D1, AT2G40070, AT1G72080, DL1E, GPX7, CYP71B22, AT3G18940, LBD38, CLL2, AT5G16800, SRF3, AT5G04120, PLR1, Hsp81.4, LUP5,
AT3G53950, WRKY40, ABCF4, AT5G66480, WRKY58, UBC2, ERF8, TGG2, AT1G76728, GRF2, AT4G01780, AT5G53020, AT3G43005, AT5G21378, PCS2, BETA-OHASE 2, IGMT4, PUX3, LPR2, TBL45, LCR66, AT4G15730, AT1G06720, MIR396b, AT2G43600,
AT5G06278, AT2G11370, AT1G44830, AT-HSFA5, MAPKKK17, AT5G10590, AT1G56490, AT2G04042, AT3G22104, AT1G80500, AT5G24610, AT3G51370, LYM3, AT5G13880, AT3G29252, AT5G51390, AT3G50808, AT5G05550, DAD1, AAO2, AT1G06148, AT5G46890, WRKY28, GLR3.6, TRX5,
AT1G26950, AT1G30070, GDH1, AT2G25605, AIG2, PLA2-ALPHA, AT3G50580, AT5G12236, AT3G51270, AT5G40040, AT4G28085, AT5G25170, AT3G23060, MAKR4, TBL16, AT3G53890, AT5G07225, AT5G12950, AT3G01940, AT2G12340, AT1G21940, AT1G47610, GA2OX4, AT1G54445, PSBR,
SERAT2;2, MYB47, AT1G01270, NAP1;3, PERK10, AT2G22145, AT1G64490, NDA2, NHO1, AT2G20350, AT1G59920, AT5G58900, AT5G02090, AT2G37910, CPD, ACT7, AAP7, AT1G63290, UMAMIT32, PR1, DEG11, MYB119, AT1G23465, MIR416, AT5G49990,
AT1G29160, AT5G53220, AT1G05835, AT5G42360, AT4G35785, AT3G50400, CLE14, AT3G15140, MGT4, AT4G08094, GPS1, GPAT3, AT2G14190, AT2G17190, IQD27, AT1G04684, AT2G07811, SNRK2-8, AT1G02305, AT5G44568, TINY2, LCR46, AT5G60460, DEAR2, AT2G14455,
ACA9, AT2G07687, AT3G07670, AT1G06090, AT3G32052, KCS6, CID6, AT5G34871, AT4G00752, SRC2, GA3OX3, RABH1d, AT5G35940, AT4G15160, GulLO3, AT1G72820, CEL3, AT1G74910, AT3G30200, UTr7, APT1, CYCA2;3, ECS1, RABA1d, AT3G62499,
AT3G24690, AT4G24550, AT4G28690, AT2G25500, AT1G77520, FKBP12, AT1G50930, AT3G16660, AT5G45240, AT2G35637, AT5G47030, AT2G39300, MYB10, AT3G15570, AGL79, PP2-A4, NAC003, AT3G16175, CYP71B12, ROT3, LUL3, FAH1, AT3G08740, HB53, AT2G41473,
ATOZI1, RIP3, AMY1, AT1G12663, TBL20, AT3G30750, AT3G22961, AT2G07780, AT1G49460, AT1G09280, AT2G36770, APRR2, AT1G06370, AT1G22110, AT4G26130, bHLH071, AT2G36885, AT1G75140, AT1G10585, AT3G47630, AT5G63460, AT5G15430, AT3G27360, BAT5, ASP3,
AT1G10990, AT1G24220, AT5G35073, FAR7, CID5, BSK6, EMB2820, AT5G40060, MORF6, AT3G14395, GH9B13, EXLB1, ZF2, AT3G50130, AT1G23570, WRKY50, AT3G05685, AT1G15930, AT2G18750, ATG8G, TOM20-3, scpl6, AT1G69090, AT5G25500, LBD33,
AT1G28400, AT1G35735, AT3G01202, ABCI15, AT3G42180, RDM1, ABCC2, GSTF11, AT1G66210, AT4G16200, AT2G04100, NGA3, ALE2, AT3G21600, SRS3, rps15ae, AT3G51670, CAD6, AT5G35320, AT2G18330, FIS2, DET1, AT1G21550, AT3G10585, CYP709B1,
AT2G17830, AT1G42480, AT5G06730, AT5G61310, AT1G31175, AT4G37608, NF-YC1, AT5G56544, AT3G02242, AT5G56430, AT5G18370, AT5G59930, AT4G01355, AT5G44286, AT5G08400, APR1, AT1G55175, AT4G04632, RGP3, SPPL4, AT2G28810, AT5G35775, AT5G53680, AT2G07486, NDA1,
AT4G21500, AT5G61110, PSBP-2, STP4, AT1G72550, PDE327, AT3G25570, UMAMIT45, WIP4, AT3G59850, AT5G54890, AT4G21260, RTFL10, AT5G52280, RRTF1, AT1G23410, CER3, AT1G04295, ZFHD1, GDU4, RBL7, AT2G04045, AT4G00880, CAK4, AT2G20100,
AT3G58795, HBT, SCPL13, AT2G24240, AT2G41810, AT1G62520, STO, AT1G32190, AT1G32600, AT3G10590, bZIP4, AT3G59640, AT1G48180, CORI3, AT1G68585, AT3G06070, AT4G16447, RFC3, AT4G17240, MUM2, MAPKKK18, AT1G25400, LHT1, AT4G29270, AT2G40450,
AT5G48830, AT3G11920, CRK25, AT3G29970, AT2G10265, AT2G32710, AT5G60310, AT1G03020, AT2G14790, AT4G20000, NAC064, AT3G59765, KEA4, AT1G26520, AT5G37790, AT3G23390, HSFB3, AT3G13610, CYP96A15, CYP710A1, AT2G29970, AT5G66240, c-NAD-MDH2, CML23, AT3G57790,
KAN3, AT3G52705, SAT32, PDE338, ABAP1, AT3G30416, HB25, IDD14, AT3G30145, AT1G49930, AT3G30418, EFE, RTFL1, FAS2, LSH7, AT5G61290, AT3G03550, 5PTase12, AT4G04940, AT1G33880, AT3G24850, NAC099, AT2G25360, PP2-A5, AT3G22250,
CYP71B21, JAX1, AT1G06510, AT1G77330, AT1G57790, BEE2, AT3G48540, ACR5, AT3G45110, AT2G16860, AT1G67238, AT2G01900, AT2G03010, AT4G09530, PERK2, HB-8, AT2G19930, AT1G07270, AT1G20420, AT1G49280, AT4G14695, GRH1, AT1G10140, AT5G02650, AT3G61320,
AT1G78210, GATA5, AT1G68220, AT1G31983, AT5G39910, AT5G39900, WRKY10, AT4G23760, AT4G21213, AT4G04692, AT4G39780, AT2G26390, AT1G66475, TT8, mtACP2, FH4, AT1G43005, AT4G18540, AT2G38100, AT3G52990, ACS, AT1G35110, CYCA3;4, AT4G32370, AT1G21670,
AT4G16155, AT1G54410, AT4G36640, MYB70, MYB57, AT1G05136, EBF2, PSB29, ASHR2, AT5G61865, AT5G41940, AT2G29000, AT4G07965, GMI1, AT2G17000, AT4G20320, AT4G22640, AT2G46690, AT3G08990, HMGB3, AT3G46840, AT5G35965, AT4G18680, XTH13, AT2G17043,
AS2, AT2G04046, AT2G32910, PMAT1, AT2G01810, AT4G28080, SIAR1, iqd32, AT3G15700, AT5G66985, AT2G10950, AT2G36854, AT4G38030, HCF173, AT4G12545, RALFL30, AT5G45910, AT3G44010, AT2G03932, AT4G23530, AT4G38401, NDL2, WRKY65, SIP3, AT5G38037,
AT4G17020, AT4G03285, GGPS2, HA5, CYCB2;3, AT1G20690, AT1G25320, AT5G05360, TOM6, AT4G32970, SUVR2, AT1G57770, AT4G26190, LSH1, AT1G76920, AT3G07090, CAD5, AT1G63080, GEX1, AT4G14743, FKBP53, AUF2, AT1G63960, PKS2, GSTU3,
AT2G22690, AT4G22190, CYCA1;2, AT2G08986, AT3G49820, AT4G32760, AT1G31730, AT4G27020, AT1G73110, UNE17, LSH5, AT1G11550, AT4G22250, AT3G09510, EXPB3, AT1G22670, AT4G34960, AT3G15860, AT1G50570, AT3G55840, ABCG25, AT2G30650, AT2G18720, AT5G07170, DEX1,
AT3G18330, AT1G10090, AT2G41270, AT3G51200, AT1G52325, RTFL21, AT4G18000, MIR842, SRO4, AT1G57600, UBC22, PHL1, KCR1, AT4G22592, TRZ1, RTFL20, AT1G60460, AT2G19460, AT2G25305, PRN, AT2G27200, PHT4;3, AT5G57400, AT5G53010, AT3G15130,
AT3G44020, AT1G09440, ERL1, MLP328, AT1G06135, DL1B, AT5G25230, AT5G22090, PEP7, ORC5, AT1G09010, MIR863, IAA28, AT5G19350, AT2G28970, PRA1.B2, AT5G52160, AT1G31990, STL2P, AT5G43420, AT1G62660, RCAR1, AT5G35337, MIR160a, AT1G14570,
AT2G34840, DAA1, AT3G11120, AT1G57780, CYCB1;4, AT2G23160, MYB46, AT1G14770, UGP1, AT2G23067, AT2G34670, AT1G28080, AT3G54060, SPK1, XTH33, PYL6, EXT4, AT4G10620, AT4G04545, AT2G19385, AT4G10220, CXE17, ATAUX2-11, ATMYC1, AT5G65370,
AT2G40390, AT3G13500, PHT1;4, ATCS, AT1G61590, AT1G56620, HCF153, TRM10, AT1G26558, AT2G05020, AT5G18760, CALS1, GRP9, AT3G10470, TPPG, AT3G18350, CDEF1, AT5G12930, AT5G27160, IRX9, AT4G08455, AT3G15650, HXK1, AT5G01300, AT3G15111,
AT5G56061, ARF14, BGLU45, AT1G36070, AT5G03310, AT3G48344, OPT9, AT3G22136, BGLU22, RBL13, AT1G22550, AT4G16180, NAS2, AT5G26100, HSD3, AT4G15096, EXO70H8, emb2739, STE14A, PRORP1, SRT1, AT1G36720, AT1G56500, AT4G29620, AT3G23870,
KPHMT1, ALY3, AT1G69900, AT4G10550, SHM7, TBL34, EMB1895, AT5G52930, AT1G52857, WRKY29, AT5G51190, AT1G67510, AT1G29850, SAP, AT3G25795, CYP79F1, AT5G52150, WIT2, AT1G25988, AT5G37280, AT5G58830, PIP2B, AT5G10020, AT2G36430, AT3G27025,
AT3G24760, GRF10, AT3G62400, AT1G22510, AT5G54240, AT4G27610, AT2G18890, AT3G54470, ALD1, AT4G16490, RLP15, AT3G41979, AT5G15660, CID13, AT5G38300, AT5G25400, GLIP2, AT1G05650, AT3G07830, PDF1B, AT3G24060, AT1G80220, AT4G01860, AT1G56390, AT2G23100,
EMB2423, DRB4, AT4G17612, AT2G22900, AT5G41380, AT5G44990, AT5G15190, AT4G16070, AT1G19860, AT2G02960, AT3G22290, NAC007, AT1G14670, AT3G55390, AT3G51870, WRI1, AT3G20555, MEE59, AT3G03330, ALDH3F1, AT3G47510, WOX14, AT4G01600, G-TMT, AT2G38180,
AT3G29033, AT3G51350, ARAD1, FLP1, AT3G22430, IQD28, AT5G54520, SIR, AT1G31040, SOS2, ELP, AT3G44840, ECT9, GH9C2, AT1G65170, AT1G04560, KCO1, AT3G44793, AT1G18720, YAO, AT3G53980, AT4G12450, AT3G52955, MYB58, AT1G43040,
AT2G34800, AT5G16350, AT1G09900, AT5G60140, AT1G75260, AT1G42460, AT3G56470, TGA10, ARL, AT1G63630, AT4G24590, PPa4, AT4G30170, CPUORF47, AT1G30340, MIR169a, AT1G28375, SEP2, SLAH1, DEL2, AT1G21475, AT2G16380, AT3G61755, IPT7, SBT1.3,
HCF101, ACHT5, PAP19, AT5G66470, AT2G25530, FQR1, TRM13, AHA10, AT5G64320, AT3G26539, CKS1, AT3G23550, AT2G33970, FD, AT5G60820, PFD3, AT1G34580, AT2G19310, AT5G50175, scpl25, AT1G03103, AT3G60290, AT3G13030, AT4G17810, ATUBC2-1,
AT2G07310, MSH3, AT5G65320, EIF2, AT4G32295, AT3G17940, AT5G43660, ATH1, AT5G22280, AT1G49490, AT2G06960, MYB99, TO2, AT3G22520, CRK32, HCHIB, ATI1, AT5G43020, AT2G40640, AT5G49090, AT4G20310, AT1G66173, AGL82, AT4G05470, AT1G47530,
LOS1, DRT100, AT5G62730, AT3G48070, AOC3, AT4G22770, GA2OX5, AT1G80140, AT5G57567, AT5G27930, AT2G01260, ACA11, NAC058, AT4G09462, CPR1, CYCD7;1, mtLPD2, AT4G08790, AT1G76110, AT3G50610, AT3G15290, SNOR108, AT1G23960, AT1G55140, NAS1,
MYB61, CSLA07, AT4G03380, AT1G11330, AT5G58300, AT1G73210, LDA, AT5G22810, AT4G31360, SHA1, AT3G07260, AT5G46270, ATE1, MSRB2, AT2G02050, AT4G30460, AT1G56400, AT1G60060, WRKY8, AT5G14460, XTH7, Phox1, AT5G01200, AT5G20860, AT5G28524,
MYB51, PDF1.5, AT4G10500, AT1G63820, AT3G10720, AT2G17170, AT3G58270, AT2G38480, AT1G63490, AT1G50380, DND1, AGL31, AT5G61140, DCI1, ARA4, AT3G19660, AT3G22350, AT5G49665, AT3G07640, AT2G01250, AT4G37860, TCP4, ATP-PRT2, NUDT9, AT2G43445,
ESE3, RAD23D, AT3G58320, XYL4, ABCB7, SKOR, AT5G38980, AT3G21690, AFH14, AT1G21790, AT5G57123, SECE1, MYR1, AT5G65166, ATL4H, AT5G11880, GATA26, AT3G23190, NSH3, AT5G54830, BIP3, AT4G16220, DCL4, CSY1, AT3G20557,
AT2G03370, HRS1, AT3G01513, AT4G17830, AT4G19110, BGAL4, CLE16, AT1G35780, VIN3, KEA6, AT5G11325, AT1G48745, AT1G77765, XIP1, AT2G45610, PUB26, AT1G35830, AT5G49440, AT4G18460, AT5G10946, AT3G49330, AT1G15670, AT1G75860, AT3G51330, SLT1,
ADPG1, AT3G57320, AT3G07530, ABCC13, AT5G50335, AT1G20310, AT2G17880, RAB8C, AT1G33440, AT5G57625, MMZ2, AT1G80620, CYP72C1, AT4G26650, SEP1, CYP91A2, AT5G09795, XND1, AT1G44940, AT4G25940, AT4G02620, AT4G21705, AT4G03140, HB5, LCR42,
AIF1, AT3G51090, ORA59, GATA9, AT3G62180, AT3G29310, AT5G03870, AT3G01860, AT1G62075, AGL19, AT2G06166, PDF2.5, IQD19, ARSK1, AT4G14615, AT2G41640, AT2G30930, AT5G49950, AT1G35614, ABCG19, AT2G33620, AT1G63950, AT4G20200, AT4G00130, ARF16,
AT5G52145, GRF3, AT3G59730, AT1G28395, AT5G44417, HCF107, SWEET13, AT3G26445, AT4G13992, TAA1, AT3G62570, TK1a, AT4G31320, AT3G45530, AT2G05518, AT1G79060, AT2G03510, AT5G16486, AT4G08275, AT5G45630, AT5G48175, AT3G13040, SLP2, AT5G14700, AT2G40580,
AT1G66020, MRH1, AT4G04316, CKX3, AT4G16230, AT1G30990, AT1G32580, DOF6, AT2G40250, AT3G06868, CYP707A2, AT3G20655, AT2G26240, AT5G45350, MYBC1, AT5G22870, TPR9, COR413IM1, AT3G58180, AT2G24020, GH9B18, AT5G64780, AT3G27865, BRG1, MYB32,
GDU3, NACA2, AT3G14250, AT1G13195, AT2G44940, AT2G15320, CYP724A1, AT3G49490, ICL, AT5G42280, ABCB5, AT2G05084, AT3G61117, HCA2, ARR7, CESA9, AT4G29890, AT5G19090, CSLC5, RR20, AT3G18670, AT5G53940, AT1G13930, AT3G08650, AT4G32375,
GDU5, AT4G09731, AT5G38600, AT1G49210, AT5G57290, AT2G43150, AT5G02220, AT2G19790, AAP6, AT1G72020, PIP5K1, SAB, AT1G04230, AT1G69660, AT1G49170, AT2G01680, DXPS1, MBD12, AT5G38160, SIP2, SERAT3;2, HAP13, AT1G05550, AT1G70020, LCR5,
AT3G14880, AT5G61990, AT5G50860, RLP44, MYB81, AT2G32795, AT5G03345, TRM26, AT3G02468, AT5G43403, AT3G43970, AT3G50505, ACT3, scpl22, MLP43, SPPL5, AT1G17430, AT2G33180, AT4G01895, AT5G15670, MPK20, AT4G08110, AT3G53960, AT3G03852, AT3G60850,
AT3G53670, ARR3, AT4G21650, AT3G15605, AT5G27530, LAC17, AT5G38060, AT3G56180, CKI1, AT1G05291, AT2G15840, AT5G01250, AT1G76050, ATG18C, RGF2, ARA12, CLE1, AT1G63295, GLYR1, AT4G26965, AT5G60142, MIR169d, AT3G14067, HB28, AT1G54820,
AT5G10950, AT4G12200, AT5G27500, FIP37, CYP78A8, AT3G13277, AT5G16110, NET1C, MYB19, AT4G10130, DOGT1, AT4G39810, AT1G22750, AT5G26670, AT1G12050, RTFL14, AT4G03360, EXPA17, 3BETAHSD/D2, SDG21, TBL25, AT3G06180, AT3G51360, RBL10, AT4G16765,
AT1G53030, AT1G12010, SNRK2.3, AT1G49980, PRP3, BGLU36, AT1G54520, AT4G00891, AT1G65550, CDI, EMB3142, AT2G39430, WOX13, UGT89B1, AT4G02000, PFK3, AT2G23171, MAX2, TOPP6, AT3G59940, AT5G28821, AT1G20540, AT3G50620, AT2G25482, HSBP,
AT4G23520, AT1G08390, MLP423, WOX4, MES14, WRKY12, AT1G65481, REM22, AT1G13680, AT1G73090, AT4G23870, DUR3, GR1, PYR1, TIL2, EDA6, GH9B17, AT2G31110, AT4G32340, AT5G42232, AT3G11150, AT5G24320, AT3G28157, MYB86, AT4G34415,
AT1G26690, AT2G05910, AT5G64100, AT5G12440, AT2G40400, AT4G09620, COL9, AT5G26990, AT3G62940, AT3G12170, ERF1, AT1G35980, AT3G60060, HDA9, SIGE, AT3G55060, MEE9, AT1G55830, AT5G65207, AT3G63233, AT1G30470, NTT, AT3G23255, AT5G27690, AT5G26600,
AT2G40200, UNE12, AT5G49301, AT5G46870, AT5G61120, AT3G14820, CIPK5, LSMT-L, LTP, AT4G12270, MSBP1, DIS2, AT3G07140, AL6, AT4G19420, MEE3, NIA2, AT1G70010, ALPHA-SNAP1, AT2G06040, AT4G28800, AT1G48170, RLM3, AT3G25160, GATA20,
ATCRT1, AT2G40995, AT2G06020, AT5G64550, ATM1, AT1G19330, AT1G52190, AT1G47540, ACBP1, VIIIB, AT3G24040, TAS3b, PKP-ALPHA, AT4G00990, AT1G20691, AGL50, AT3G15110, AT5G42530, CRF4, AT2G25330, AT3G10912, APT3, ALDH3H1, AT5G45560, AT5G44150,
4CL5, AT2G28605, AT3G55420, HAC5, AT3G23420, KCS12, LOG1, AT2G42230, AT1G61480, AT1G69140, LCR52, AT2G29654, AT2G14880, AT3G03100, AT2G23920, AT3G29105, AT2G22660, AT4G32930, AT5G46770, AT2G18480, AT2G19350, AT5G44550, AT5G10960, AT1G60480, AT3G27680,
PELPK2, LPA19, CWINV5, AT5G10150, YUC3, AT2G16760, AT1G23350, GRP17, AT4G19239, ATOEP16-2, AT3G43570, MAM1, LCR9, ftsh3, ABI3, OFP16, RALFL9, HAT22, EMB2773, AT5G35756, MTO2, MYB83, AT3G20280, FUT4, AT5G62760,
AT2G23390, AT3G03828, MYB31, AT3G57170, CCD8, PBP1, AT3G28400, AT1G70581, UPB1, ARP5, AT1G56690, ACS5, AT1G45010, SNL5, AT3G52700, AT3G42220, UBC11, AT5G24580, OFP2, PSBO2, AT5G45973, AT4G36925, RUXF, AT3G06170, ORP2B,
AT5G20550, AT1G31940, AT5G53900, ANNAT1, PBRP, AT5G43120, AT2G22802, AT1G77220, AT3G29036, AT1G60075, TRA2, AT2G36570, LCR16, DRB5, AT1G31370, UCN, AT2G22805, AT5G17250, GTE8, AT2G27340, AT3G25260, NAC3, AT1G75920, AT1G67150, ISPF,
AT3G19035, AT1G44050, NRB4, AT5G15780, AT1G46192, MIR160b, AT5G50830, PIP5K9, AT2G23440, RPS6, AT4G12825, GCD1, AT1G30814, AT5G28888, PRF1, ATML1, AT1G52860, AT3G06545, KT2/3, SFR6, AT3G61820, AT5G17840, AT4G34265, TBL38, AT1G52710,
AT3G57460, AT1G20970, AGO5, ORP4C, GH9C1, AT1G52390, NTL8, AT1G15350, PHS1, LCR84, AT3G50755, AT1G20460, AT5G67640, ARF1A1C, AT3G11773, AT5G05230, AT1G63720, AT3G05170, AT3G07450, TRFL9, ENP, FAR5, AT5G37860, AT5G40860, UBC4,
DRM2, AT1G67650, APG12B, PHT4;1, AT3G09830, TIL1, AT4G24652, AT4G36980, STN7, AT3G42233, AT1G01990, AT4G31790, TGH, EMB2813, AT2G48130, AT5G53905, HL, AT4G23440, AT3G44704, AT4G08520, AT5G13100, AT4G16270, AT4G18070, MYB55, AT4G25435,
AT5G31838, EMB2083, AT2G14910, Hop1, AT1G22190, AT5G01080, TET14, INO, AT1G21140, AT4G09587, AT5G52965, HCF244, LOG3, AGL24, LCR13, PRA1.C, AT2G01175, BGLU24, AT4G03745, FER2, AT4G24644, PGSIP4, CKX2, AT5G12300, AT1G67855,
MYB92, EMB1030, AT3G43420, AIRP1, MYB116, CSLB02, AT4G35130, IAA29, AT2G16505, CRK26, COR27, AT2G02060, TMAC2, AT4G30790, AT5G05960, PANK1, AT2G36053, AT2G04280, RTFL17, AT2G18780, NRT1.7, RALFL28, CYP89A2, AT4G27652, SYP41,
AT1G22790, AT1G02630, ESR1, AT4G12990, GSK1, AT3G23960, GYRB2, TPS14, AT5G48570, PAB7, AT5G50345, AT2G44010, FLS5, HEC2, AT3G44850, AT4G31875, AT1G14580, AT3G51930, AT5G23400, AT1G45120, DI21, ACC1, MIR164c, AT1G11370, AT2G02840,
AT4G05018, AT2G24791, AT1G70740, AT5G62400, J11, AT1G02160, LCR1, AT3G60520, AT1G42350, ATRPAC42, AT5G53070, AT4G10520, AT2G38330, UBP3, AT3G50764, AT4G38860, AT3G10120, AT4G08650, FAB1, AT1G03620, RTFL8, AT2G14692, AT3G21930, AT1G12020, UKL5,
AT2G19080, PTL, UBP11, NAKR3, HB40, AT1G33813, AT4G37530, AT4G25370, AT1G29650, AT3G05937, AT1G75740, AT5G54940, AT3G30849, AT3G44140, AT1G22480, AT5G48510, AT1G43886, AT5G03850, AT5G47830, MRU1, AT5G60390, DGR2, ABCG8, AT1G44810, AT4G15010,
MYB122, AT1G14260, SKIP6, UGT72E1, AT2G23970, AT1G61270, AT2G14070, MEE18, AT2G36710, AT5G17080, AT3G56160, AT1G15640, AT2G27930, AT5G62110, AT1G28620, AT1G48560, PPC1, RAD4, AT1G44180, AT2G19550, AT1G66855, AT3G30170, AT1G51805, AT1G11608, AT5G08010,
AT1G21528, TPS4, AT3G60510, AT3G02190, AT5G22580, EXPA8, AT2G30020, AT1G50630, AT2G43138, AT3G30380, AT3G43730, AT4G38690, AT3G44428, FIB2, AT1G61700, AT4G16810, AT3G59680, EMB1025, AT2G13463, AT1G06340, AT3G44820, AT4G32060, HEC1, AT4G18282, AT4G20470,
RL6, EXPA15, FdC1, AT4G01090, RHA2B, BGLU16, AT5G32630, AT4G02340, UGT74E2, AT5G60800, TBL27, NF-YA9, QWRF4, CHLM, AT3G19340, AT2G11220, AT2G40004, AT1G55450, AT5G27771, AT5G42730, MBF1B, AT5G17600, MIR867, RAP2.10, PAA1,
emb1211, CYP710A3, AT1G75590, AT3G12290, AT1G02681, LETM1, AT1G64380, AT3G55720, AT1G49500, AT5G44572, AT3G17500, AT1G61230, NAC061, AT4G19220, WRKY14, AMR1, AT1G15560, AT4G34600, SAG21, AT2G18090, AT4G31520, AT3G08570, ARF11, CYP706A3, AT3G03570,
AT3G19480, PPR40, AT5G28750, AT2G21727, OZF1, ATS1, CSLD3, AT5G51880, AT3G54880, AT5G48110, HDG11, HUB1, SUVH5, AT4G00780, AT1G27280, AT2G17960, AT2G21188, MIR395c, AT5G56830, AT5G02690, MEMB11, AT2G42650, AT3G50840, AT5G15008, AT5G27845,
WRKY48, MSRB8, AT1G67310, TBL19, GATL3, UBA1, AT1G69110, AT5G12940, NTRB, AT1G16310, AAE15, FLA9, AT1G28020, SPS1F, AT2G04440, ADCL, AT2G28870, AT1G49800, MTO3, AT2G39210, AGL20, BBX28, YDA, AT4G34588, AT5G45660,
AT1G27660, AT3G11390, AOX2, AT3G44810, AT4G26540, ASHH4, AT2G34340, AT4G02715, RTFL18, AZI1, AT2G38500, MYB17, AT5G22550, GTR1, AT3G27470, UCL1, MBR1, OFP13, AT1G68180, AT2G04033, AT5G10110, AT5G13140, HTB2, AT3G47342, AT1G08910,
BZIP60, HAM2, SRX, AT4G22820, AT3G53600, AT3G22560, AT2G18540, AT5G03060, IBR1, NRPB10, AT3G03980, AT4G02950, AT5G28820, AT5G33070, PAPS3, LpxA, AT1G67820, AT5G57790, AT5G64250, PME44, AT3G49305, AT5G62720, SHM1, AT2G18010, AT3G26590,
AGO2, AT3G06780, AT5G59305, AT1G13605, AT3G06630, AT4G10060, AT3G12020, PSBY, AT1G75510, ICS2, AT3G28010, AT1G48953, PEL1, MLO14, AT4G01925, IAA18, AT3G29764, AT5G63940, ICDH, PS2, BNQ2, CUC2, AT3G61400, AT4G37710, AT2G37980,
AT3G59340, AT2G02620, AT5G44410, AT3G13580, AT5G10080, AT5G49760, AT2G46580, AT1G13570, ADNT1, AT3G20640, AT3G32980, AT5G51055, PLC1, LARP1c, AT1G53860, AT1G04457, AT1G70209, AT2G20613, AT5G03420, NSP2, AT5G13548, AT2G28200, DPE1, AT5G23520, FAF4,
IGMT5, AT1G75150, AT5G17090, AT5G24740, AT5G59770, QRT1, NPC2, PYL1, AT1G76360, AT2G21380, scpl20, AT2G38420, AT5G52810, AT1G01240, AT1G68030, AT4G06639, SPL8, CID10, AT1G71870, DCL1, AT2G03850, AT2G21110, ST4A, ZYP1b, AT2G42450,
AT5G04750, CMT1, ZFN2, AT4G22620, PUP3, AT2G02730

Transcription factor: CRC (AT1G69180)
